ZNF554 (zinc finger protein 554)
Homo sapiens, ChEA3 tissue library, fibroblast

Content: genes co-expressed with the factor in samples of this tissue

Co-expressed genes (300):
KRTAP9-6, DNAJC5G, USHBP1, HAVCR2, LCTL, DIP2A, AIPL1, CMBL, GCNA, PABIR3, ZNF660, SHE, FCRL1, MAK, KLHL35, INKA2, H2AZP3, ZBTB8A, DENND5B, FTLP10, SLC4A5, HCAR1, YPEL1, TMPRSS3, RABL2B,
IL40, CHST9, GAL3ST1, GOLGA6L22, CTXND1, CTB-1048E9.7, KCNJ11, RPS3AP40, RP11-6J24.3, RP11-488C13.1, DDX51, LAT2, RP11-753C18.8, CBX4, GRAMD4P3, C2orf15, RP11-483G21.3, MPV17L, ACACB, LRRC57, HDAC6, CH507-9B2.9, AC010886.2, PRSS27, ZNF611,
RP11-713H12.1, ANOS2P, LRRC25, RP11-77H9.1, CHCHD5, IFNLR1, AIM2, FTLP3, SPATA31A7, ART3, RTP1, HSFY2, MRPL49P1, RP11-176H8.3, NWD1, AC009961.2, SHISAL2A, RPL26P37, NFAM1, CEP250, GNL2, KARS1P3, WDR17, PNPLA1, ADGRG4,
RPS6KA3, KDM2B, DSTYK, NIPAL1, AC009967.3, RDH13, IL2RA, AGBL4, AACS, RPAIN, CHRNA7, AMD1P4, MSH5, RILPL2, AC016582.2, PRR13P5, BCL2L14, TRIT1, CCDC62, VPS33B, RP11-555K12.1, ALDH2, HTR7P1, TINCR, TEX13C,
DCDC1, ZNF431, VMAC, DRAXIN, PTPN3, CYTH4, KCTD18, RP13-104F24.3, RPL23AP21, CACNB3, C8orf74, SLC13A1, DNAAF6, RP11-162A23.5, MTF1, ZNF583, TRIM63, NCKAP5, CCDC38, GPRASP3, RP11-7G12.1, NMUR1, AC007969.5, GALR1, RP11-451M19.2,
AP000347.2, CYP4F3, RNASEK-C17orf49, ELOCP33, ATP1A2, CPAMD8, ZNF962P, SYNE4, ZNF347, PDILT, AC016691.2, MCCC2, RTN3P1, SLAMF6, GINS4, IMP4, SEPTIN12, MYO18A, SLC35A3, AUNIP, FRMPD1, TREML2, STX7, GYG2, RPL21P106,
MED15P9, AC025335.1, DIPK2B, KHDC1, TSEN54, KCNG4, ACBD7, FN3K, NOTO, CDK19, TMEM134, OSGEP, PAAF1, STAP2, ASB11, TPT1P6, PXYLP1, TNFRSF13B, ACAP1, PDE4C, ZNF148, ASPSCR1, CA6, CATSPERB, MRPS33,
MS4A7, HMGB1P39, AC136616.1, SRPK3, DRC7, BARX2, GSDMA, IAPP, NPIPA2, ZNF721, AC016712.1, PACSIN3, SIRPB2, LY9, ZNG1F, CA1, WFDC8, GLB1L2, UNC13C, CTD-2542C24.2, TMEM44, CREG2, RP11-566K19.12, EXPH5, SLC35G5,
SLC60A1, ACP7, RPL7P41, SAC3D1, RPL24P2, CLN3, DOC2B, FRG2, PANO1, ZNF8, MACROH2A1, PNPT1, BST1, CATSPERG, CEP19, LRG1, AL354828.1, SLC6A16, RP11-796G6.1, HBG2, ZNF585B, HMGB1P8, LUC7L, CARF, ZIK1P1,
NARF, TBC1D30, MISO1, BCLAF3, NPAT, RP11-270M14.1, RP11-820K3.3, RP11-731J8.1, ZNF724, FBXL8, HSPD1P6, RAB42, DNAJC7, ZNF763, CXCR2, MAPK13, ZNF283, MTATP6P27, RBM20, HAP1, TOMM7, WHAMM, CCDC158, IGHVII-20-3, CYP1A2,
SMIM11B, CHST12, EBPL, SPACA9, ZNF764, RP11-454F8.2, CYP4B1, PSTPIP2, ZNF844, MRPS17P1, FLCN, B3GNT4, ZNF70, SULT1C4, CD96, KIF6, SLC25A4, CLDN16, GNPTG, RP11-209M4.1, SCAI, RP11-548H18.2, SUN3, CCDC198, AUTS2,
TMEM91, F2RL3, PTK6, FKBP2, STMND1, SVOP, SCML4, GTF2IP11, SPESP1, ORAI2, IMMP1L, ZSWIM7, ST3GAL6, MUC21, OVOS2P, SLC25A16, PAQR6, RP11-1348G14.1, RTBDN, ZBTB8B, THNSL1, AC110926.4, ZNF99, AC092933.4, IGSF6
